Organism: Mus musculus
Source: miEAA, miRTarBase mature

microRNAs (6):
mmu-miR-34b-5p, mmu-miR-143-3p, mmu-miR-136-5p, mmu-miR-149-5p, mmu-miR-541-5p, mmu-miR-24-3p

microRNA set: Igfbp5
